Structure: pharyngeal sense organ
Species: Drosophila melanogaster
Database: Alliance of Genome Resources curated wild-type expression
Description: Any sense organ (FBbt:00005155) that is part of some pharynx (FBbt:00005380).
Identifier: FBbt:00004135
Parent terms: is a sense organ; part of pharynx
Child terms with annotated genes: posterior pharyngeal sense organ (13); cibarial sense organ (17); adult labral sense organ (18); dorsal pharyngeal sense organ (9)

Genes expressed here (2):
- Ir76b (Ionotropic receptor 76b): (adult stage, in situ reporter) PMID:28099851
- pros (prospero): (second instar larval stage, in situ reporter) PMID:10777805; (third instar larval stage, in situ reporter) PMID:10777805

Further genes annotated to more specific terms (39):
Obp19d, out, Obp56e, Ir11a, Gr22e, anox, Ir100a, Gr64d, janA, Ret, sens, Gr93d, IFT46, Ir25a, Desi, Gr28b, Gr57a, Gr28a, pdm2, Sap47, Gr22b, Gr2a, Gr66a, Gr43a, CG14968,
lilli, Sgsh, Obp19c, Poxn, Gr32a, boly, CG12869, Tmc, Obp56b, Eaat2, ChAT, lncRNA:sphinx, Gr64f, Gr23a
